GO0033300 dehydroascorbic acid transporter activity
Mus musculus, miEAA, miRWalk GO mature

microRNAs (3):
mmu-let-7b-5p, mmu-miR-15a-5p, mmu-miR-340-5p
